Organism: Homo sapiens
Source: Harmonizome dataset HPO Gene-Disease Associations
Set type: phenotype
Association: gene-phenotype associations by mapping disease genes to disease phenotypes
Measurement: association by data aggregation

Genes (21):
PSEN2, KCNE1, CACNA1C, DSC2, PKP2, KCNJ5, SNTA1, JUP, CASQ2, SCN5A, KCNJ2, KCNQ1, CACNB2, KCNE2, PSEN1, CALM1, TRPM4, KCNH2, ANK2, GPD1L, RYR2

Gene list: syncope
Syncope refers to a generalized weakness of muscles with loss of postural tone, inability to stand upright, and loss of consciousness. Once the patient is in a horizontal position, blood flow to the brain is no longer hindered by gravitation and consciousness is regained. Unconsciousness usually lasts for seconds to minutes. Headache and drowsiness (which usually follow seizures) do not follow a syncopal attack. Syncope results from a sudden impairment of brain metabolism usually due to a reduction in cerebral blood flow. (Human Phenotype Ontology, HP_0001279)
Link: http://compbio.charite.de/hpoweb/showterm?id=HP:0001279
